Gene list: Polycythemia Vera
Species: Homo sapiens
Database: Harmonizome dataset HuGE Navigator Gene-Phenotype Associations
Description: OMIM mapping confirmed by DO. [SN]. (Human Disease Ontology, DOID_8997)
Set type: phenotype
Association: gene-phenotype associations by automated GWAS curation
Measurement: genetic association by text-mining

Genes (26):
ARG2, ASXL1, CALR, CBL, CYP1A1, DNMT3A, EPOR, ERCC2, EZH2, F2, F5, GP1BA, GSTM1, GSTT1, HFE, IDH1, IDH2, ITGB3, JAK1, JAK2, MEFV, MPL, MTHFR, SLC14A1, SLC14A2,
TET2
